ATP synthesis coupled electron transport
Schizosaccharomyces pombe, Gene Ontology annotations

The transfer of electrons through a series of electron donors and acceptors, generating energy that is ultimately used for synthesis of ATP.

Identifier: GO:0042773
Parent terms: is a respiratory electron transport chain; part of oxidative phosphorylation
Child terms with annotated genes: mitochondrial ATP synthesis coupled electron transport (29)
Aspect: biological process
Evidence codes: IBA biological aspect of ancestor

Genes annotated directly (1):
- cox2 (cytochrome oxidase subunit 2): involved in, IBA

Further genes annotated to more specific terms (28):
cob1, cox1, cox12, cox13, cox3, cox4, cox5, cox6, cox7, cox8, cox9, cyc1, cyt1, emi5, erv1, nde1, ndi1, qcr10, qcr2, qcr6, qcr7, qcr8, qcr9, rip1, sdh1,
sdh2, sdh3, tim18
